Organism: Danio rerio
Source: ZFIN single-gene phenotypes, by affected structure or process
Aspect: biological process

Genes whose perturbation gives this phenotype (2):
- daam1a: (disrupted) WT + MO2-daam1a ZDB-PUB-130927-28
- ulk2 (unc-51 like autophagy activating kinase 2): (disrupted) WT + MO2-ulk2 ZDB-PUB-130927-28

Phenotype: dendrite morphogenesis
The process in which the anatomical structures of a dendrite are generated and organized.
Identifier: GO:0048813
Parent terms: is a neuron projection morphogenesis; part of dendrite development; part of cell morphogenesis involved in neuron differentiation
